PD227798
Homo sapiens, Probes & Drugs

Targets (9):
- KMT2A (lysine methyltransferase 2A): biochemical pActivity 5.1
- FTL (ferritin light chain): biochemical pActivity 4.45
- ALDH1A1 (aldehyde dehydrogenase 1 family member A1): biochemical pActivity 4.8
- MAPK1 (mitogen-activated protein kinase 1): biochemical pActivity 4.95
- RORC (RAR related orphan receptor C): biochemical pActivity 4.72
- HTT (huntingtin): biochemical pActivity 4.5
- NPSR1 (neuropeptide S receptor 1): biochemical pActivity 5.0
- MEN1 (menin 1): biochemical pActivity 5.1
- MAPT (microtubule associated protein tau): biochemical pActivity 4.35
